microRNA set: hsa00040 Pentose and glucuronate interconversions
Species: Homo sapiens
Database: miEAA, miRWalk Pathways mature

microRNAs (21):
- hsa-miR-30a-5p
- hsa-miR-9-5p
- hsa-miR-760
- hsa-miR-24-3p
- hsa-miR-335-5p
- hsa-miR-342-5p
- hsa-miR-16-5p
- hsa-miR-1226-3p
- hsa-miR-155-5p
- hsa-miR-744-5p
- hsa-miR-15a-5p
- hsa-miR-142-3p
- hsa-miR-124-3p
- hsa-miR-92a-3p
- hsa-miR-193b-3p
- hsa-miR-106b-5p
- hsa-miR-1260b
- hsa-miR-125b-5p
- hsa-miR-26b-5p
- hsa-miR-34a-5p
- hsa-miR-32-5p
